Organism: Caenorhabditis elegans
Source: WormCat

Genes (4):
ina-1, pat-2, pat-3, C05D9.3

Category: Cytoskeleton: integrin
